# hexakisphosphate

Organism: Homo sapiens
Source: Harmonizome dataset GeneRIF Biological Term Annotations
Set type: biological term
Association: gene-biological term associations from literature-supported statements describing functions of genes
Measurement: association by literature curation

Genes (12):
CSNK2A1, FGF2, ITPK1, IP6K2, FAS, NOLC1, IPMK, ADARB1, TNF, IP6K1, XRCC6, RUNX2
